# amine-lyase activity

Organism: Arabidopsis thaliana
Source: Gene Ontology annotations
Aspect: molecular function
Evidence codes: IBA biological aspect of ancestor

Catalysis of the release of amines by the cleavage of a carbon-nitrogen bond or the reverse reaction with an amine as a substrate.

Genes annotated directly (3):
- PDX1.1 (pyridoxine biosynthesis 1.1): enables, IBA
- PDX1.2 (pyridoxine biosynthesis 1.2): enables, IBA
- RSR4 (Aldolase-type TIM barrel family protein): enables, IBA

Further genes annotated to more specific terms (3):
DHDPS1, PDX2, DHDPS2

Identifier: GO:0016843
Parent terms: is a carbon-nitrogen lyase activity
Child terms with annotated genes: 4-hydroxy-tetrahydrodipicolinate synthase activity (2); pyridoxal 5'-phosphate synthase (glutamine hydrolysing) activity (3)
